# PMC8550965-41375 2021 1235 MOESM2 ESM.xlsx-MUTZ-3 RUNX1-Gene Names RUNX1

Organism: Homo sapiens
Source: Enrichr library Rummagene transcription factors
Set type: gene sets mined from supplementary tables of open-access papers
Resource: https://rummagene.com/

Genes (107):
PTMA SMARCC1 MCM4 ANP32E TKT IKZF1 UHRF1 RBBP4 MKI67 SRSF1 SMARCD2 RGS10 WDR76 RPL3 PHF6 THRAP3 BPTF RPL23A TPI1 EIF1AY RAN LMNB2 THYN1 RUNX1 SMC1A
CBFB EIF1AX VEZF1 HNRNPM HNRNPA1 MAP9 NOP56 CBX3 HNRNPA1L2 H1-10 STX4 CBFA2T3 MAX SMC3 RPA1 TCOF1 HNRNPR EEF1A1P5 FMC1 ATF7IP ISL1 TLN2 RPL5 GPS1 HMGN3
SPECC1L NONO PSIP1 POLR2A RRBP1 PARP1 KIF20A BANF1 EIF4A3 ZBTB44 KHSRP SETSIP ZBTB1 POLR2B TUBB4A PRPF8 DEK UBTF EIF3H EEF1A1 HNRNPA3 HNRNPA1L3 CIZ1 EIF4B SAFB
TMPO MECOM HNRNPU NUMA1 TUBA1A PES1 BAZ1B PGK1 HP1BP3 NOP58 TAL1 RPL17 ARHGAP25 HDAC1 MACROH2A2 FMC1-LUC7L2 SUPT16H IMMT PNN HDAC11 SET CGGBP1 BCLAF1 EEF2 ACIN1
POGZ CHD4 TALDO1 NUCKS1 TCF12 DNMT3A GTF2I

Study: PMC8550965
